Set: GOBP_DETECTION_OF_CELL_DENSITY
Species: Mus musculus
Database: MSigDB 2026.2.Mm, GO biological process
Description: detection of cell density
Exact source: GO:0060245

Members (13):
Nf2 Ahr Ywhab Stk3 Tspo Fap Atf2 Cdhr2 Dach1 Lats2 Pak1 Smo Srpx
